# mmu-miR-872

Organism: Mus musculus
Source: Enrichr library TargetScan microRNA 2017
Set type: predicted targets of a microRNA
Resource: http://www.targetscan.org/

Genes (1204):
Aak1, Aass, Abca1, Abca5, Abcd3, Abhd13, Abitram, Acadl, Acsl5, Acvr1b, Acvr1c, Adam10, Adam11, Adamts15, Adamts4, Adamtsl3, Adcy1, Adcyap1r1, Adgrf3, Adipor1, Adk, Adm2, Ado, Adtrp, Aff4,
Agl, Agpat3, Agpat5, Agps, Agtpbp1, Ahnak2, Ak2, Akap11, Akap12, Aldh3a2, Aldh9a1, Amer1, Ammecr1, Amotl1, Angel1, Angpt2, Ank, Ankib1, Ankra2, Ankrd33b, Ankrd50, Ap3m1, Apba1, Apba2, Apbb2,
Aph1b, Aplf, Apln, Aplp2, Apmap, Aqp7, Arb2a, Arf6, Arfgef2, Arhgap19, Arhgef4, Arhgef7, Arid5b, Arih2os, Arl10, Arl2bp, Arl5b, Arpc4, Arpp19, Arsb, Arvcf, Asap1, Asap2, Asb14, Asic1,
Atf7, Atg2b, Atp11b, Atp13a3, Atp6v1g1, Atp8a1, Atp8b2, Atxn1l, Atxn7, B3gnt2, Bach1, Bag4, Bag5, Bbof1, Bbs10, Bcl11a, Bcl7a, Bclaf3, Bcr, Bdh2, Bdnf, Bicral, Bnc2, Boc, Borcs6,
Bptf, Brap, Btbd3, Btbd7, Bzw1, C11ORF52, C14ORF119, C14ORF28, C15ORF41, C15ORF56, C16ORF45, C16ORF87, C18ORF32, C19ORF38, C1galt1, C1ORF21, C20ORF203, C20ORF85, C2ORF68, C2ORF74, C5ORF24, C5ORF51, C6ORF120, C8ORF34, C8ORF44,
C8ORF44-SGK3, C9ORF66, C9ORF85, Ca13, Cacna1c, Cadm2, Calm1, Camk2d, Camkk2, Camta1, Capn6, Carhsp1, Casp2, Castor2, Casz1, Cavin2, Cbarp, Cbl, Cbll1, Cbln2, Cbx2, Cbx4, Ccdc141, Ccdc170, Ccdc50,
Ccdc68, Ccdc71l, Ccdc80, Ccdc85c, Ccdc91, Ccdc93, CCL13, Ccn1, Ccnd1, Ccnt2, Ccsap, Ccser1, Cd177, Cd209b, Cd3g, Cd44, Cd72, Cd74, Cd84, Cdc27, Cdc42ep1, Cdc42se2, Cdc50a, Cdca4, Cdcp1,
Cdh13, Cdip1, Cdipt, Cdk12, Cdk13, Cdk18, Cds2, Cebpa, Celf1, Celf4, Cenpo, Cep128, Cep170, Cep57l1, Cfap45, Chfr, Chm, Chmp1b, Chmp2b, Chmp5, Chrm2, Chrnb2, Chrne, Chst4, Chst9,
Ciao1, Cisd2, Ckap4, Cldn16, Cldn18, Cldn22, Clec4g, Clnk, Clock, Cltc, Cmtm3, Cmtm4, Cndp1, Cnga3, Cnksr3, Cnnm2, Cnot6l, Cntd1, Cntn2, Cog5, Col17a1, Col5a2, Cpeb3, Cpsf6, Creb5,
Crip3, Crkl, Crls1, Cry2, Csnk2a1, Csrnp3, Csrp1, Ctbp2, Cth, Ctnnb1, Ctns, Cttnbp2, Cul2, Cul5, Cwc15, Cx3cl1, Cyb561d1, Cyfip2, Cyld, D5Ertd579e, Daam2, DAZ1, DAZ2, DAZ3, DAZ4,
Dazl, Dcaf17, Dcakd, Dclk1, Dctn1, Dctn5, Dcun1d5, Ddx54, Dennd1b, Dennd4c, Depdc5, Desi2, Dgke, Dhcr24, Dhrs11, DHRS12, Dhx38, Dio2, Dip2b, Dkk2, Dkk3, Dlat, Dll3, Dlx6, Dmrt1,
Dnaja4, Dnajb9, Dnajc3, Dnajc6, Dnajc9, Dnal1, Dnm1l, Dnm3, Dock1, Dock3, Dok6, Dpp6, Dpp8, Dpy19l1, Dpysl5, Dsc2, Dst, Dtwd2, Dync1li2, Dzip1, E2f5, Eda, Edem3, Edn3, Efcab14,
Efemp2, Efr3b, Egln3, Egr1, Ehd3, Eif4a1, Elavl1, Elf3, Elk4, Ell2, Elmod2, Emb, Engase, Enkur, Eno4, Enpep, Entrep3, Epb41, Epg5, Epha4, Epha5, Eps15, Erc1, Erc2, Esrrg,
Etf1, Evi5, Exd2, F9, Fam13c, Fam149b, Fam161b, Fam180a, Fam199x, Fam216b, Fam76b, Fastkd2, Faxc, Fbn2, Fbxo43, Fbxo45, Fcsk, Fermt2, Fgf12, Fgf9, Fkrp, Fktn, Flt1, Fnip2, Fnta,
Foxg1, Foxk2, Foxn3, Foxo3, Frem1, Frmd4a, Frmd4b, Fryl, Fshb, Fut4, Fut9, Rufy3, Fzd4, Gabra1, Gabre, Gabrg1, Gabrp, GAGE1, Galnt17, Gas2l1, Gas7, Gbp3, Gca, Gcsam, Gdap2,
Gdf6, Gfra1, Ggnbp2, Ghsr, Gid4, Gid8, Gigyf1, Git2, Gja5, Gjb2, Gk, Glb1l3, Glis2, Gls, Gnai2, Gnao1, Gnb4, Gng4, Gnl1, Gnpnat1, Gnrhr, Golga7, Gpatch8, Gpc6, Gpcpd1,
Gpd1, Gpd1l, Gpm6a, Gpm6b, Gpn3, Gpr12, Gpr155, Gpr37l1, Gpr82, Gpsm2, Gpx8, Grb2, Grem1, Gria4, Grid1, Grik2, Grik3, Grin2b, Grip2, Grm1, Grm3, Grm6, Grsf1, Gtf2e1, Gtf3c4,
Guca1b, H1f0, Haus6, Hcn1, Hdhd2, Heca, Hecw1, Helz2, Hemk1, Hic2, Hipk2, Hivep2, Hmces, Hmgb1, Hmgxb4, Hmox1, Hnf4a, Hnf4g, Hnrnpr, Hnrnpul1, Hoxa11, Hoxa6, Hoxa7, Hoxa9, Hoxc10,
Hpgd, Hps3, Hpse2, Hsp90aa1, Hspb6, Hycc2, Hyls1, Ibsp, Id2, Id4, Ifitm5, Ifrd2, Igdcc3, Igf1, Igf1r, Igf2, Igf2bp3, Igfbp7, Ikbip, Il10ra, Il22ra2, Il5ra, Il6, Il7, Inpp5k,
Ints2, Ints7, Ipo7, Ipp, Ireb2, Irf2bp1, Isca1, Itch, Itgav, Itk, Itpripl2, Jade1, Jarid2, Jdp2, Kat6a, Katnal1, Kbtbd8, Kcmf1, Kcna3, Kcna6, Kcna7, Kcne5, Elk1, Kcnj10, Kcnj2,
Kcnk2, Kcnq3, Kctd11, Kctd12, Kdm2a, Kdm7a, Kdr, Khk, KIAA0408, KIAA1211, Kif1a, Kif1b, Kif5c, Kifc2, Klf6, Klhl15, Klhl29, Klhl42, Klhl9, Kmt5b, Kndc1, Kpna4, KRTAP13-2, Kxd1, L2hgdh,
Lamp2, Lancl1, Lats1, Ldlr, Ldlrad4, Lemd3, Lepr, Lgals8, Lgi2, Lgi4, Lin54, Lin9, LINC01588, Lmo4, Lnpk, Lpcat1, Lpgat1, Lpp, Lrch2, Lrif1, Lrp11, Lrrc10, Lrrc56, Lrrc8b, Lrrk1,
Lrrtm2, Lsm14a, Lsm14b, Ltbp1, Luzp1, Lypd6, Lyrm1, Lyset, Lztfl1, Fez1, Lzts1, Maml2, Manea, Map3k8, Map4, Map4k4, Map7d3, Marchf7, Masp1, Mast4, Mbnl1, Mbnl3, Mcl1, Mcts1, Mdga1, Mdm4,
Mecp2, Megf11, Megf9, Mettl8, Mex3c, Mfap3l, Mff, Mib1, Mical3, Micu1, Micu3, Miga1, Mindy1, Mindy2, Mkln1, Mlf1, Mlf2, Mmaa, Mmp16, Mms22l, Mmut, Mob4, Mpc2, Mr1, Mrc2,
Mrfap1, MRFAP1L1, Mrpl13, Mrpl16, Ms4a14, Mtcl3, Mtf2, Mtmr10, Mtmr4, MTRNR2L1, Mturn, Mtus1, Mtus2, Mycl, Myh9, Myo1d, Myo3a, Myo7a, Myo9b, Myom3, Myt1l, N4bp2, Naa25, Naa30, Naa50,
Naf1, Nags, Napa, Napepld, NAT16, Nbeal1, Ncaph2, Ncs1, Ndfip2, Ndor1, Ndufs2, Nebl, Nedd1, Nedd9, Nefh, Negr1, Nek4, Nell2, Neto1, Nexmif, Nfe2l1, Nfia, Nfib, Ngfr, Nhlrc2,
Nhlrc3, Niban1, Nipa1, Nipa2, Nkiras1, Nkx2-1, Nkx3-1, Nlgn2, Nolc1, NOTCH2NL, Npat, Nr2c1, Nr4a3, Nsd2, Nsun7, Ntrk2, Nuak1, Nudt12, Nudt16, Nup160, Nup50, Nxpe3, Nxph2, Obsl1, Ogn,
Ogt, Olfml2a, Onecut2, Opa1, Opa3, Opcml, Oprk1, Osbpl10, P2ry13, Pabpc1l2b, Paip2b, Pakap, Pank1, Papola, Pappa, Parp8, Pax3, Pax6, Pbx1, Pbx2, Pcdh10, Pcdh15, Pcdhb4, Pcdhb6, Pcgf5,
Pclo, Pcna, Pcp4l1, Pcsk2, Pcyox1l, Pdcd1lg2, Pdcd2, Pde11a, Pde7a, Pdgfc, Pdlim3, Pdp1, Pdp2, Pdpk1, Pdpr, Pdrg1, Pdx1, Pea15a, Peak1, Pex13, Pfdn4, Pgam1, Pgap1, Pgm2l1, Pgp,
Phactr2, Pheta2, Phf20, Phf20l1, Phf21b, Phldb2, Phyh, Phyhip, Pias3, Picalm, Pik3cg, Pip4k2b, Pip4p2, Pitpna, Pkia, Pknox1, Plag1, Plagl1, Plcb4, Plcd3, Plcxd3, Plekha1, Plekha8, Plet1, Plxna4,
Plxnc1, Pm20d1, Pmepa1, Pnma3, Pnrc2, Podxl, Pold4, Polr1b, Pom121, POM121C, Pou2f1, Pou2f2, Ppara, Ppargc1b, Ppfia2, Ppm1e, Ppm1n, Ppp1r12b, Ppp1r8, Ppp2ca, Ppp2r2a, Ppp3r1, Prelid2, Prelp, Prickle2,
Prkaa1, Prkaa2, Prkca, Prlr, Prmt6, Prom2, Prrg4, Prrx1, Prss54, Prxl2b, Psd3, Psen1, Psmd5, Psme3ip1, Psme4, Ptges, Ptk2, Ptpn14, Ptprb, Ptprc, Ptprd, Ptprn2, Ptprq, Pttg1ip, Pxmp4,
Qki, Qser1, Rab11fip1, Rab11fip2, Rab27b, Rab3b, Rab5b, Ralgapa2, Ranbp6, Rangap1, Rap2a, Rap2c, Raph1, Rasa1, Rasal2, Rasl12, Rassf3, Rbfox1, Rbm11, Rbm14, Rbm15b, Rbm24, Rbm41, Rbms2, Rbpms,
Recql5, Reg4, Reps2, Rest, Rfxap, Rgma, Rgs1, Rgs13, Rgs3, Rgs5, Rgs7bp, Rhob, Rhot1, Ric8b, Rimklb, Riox2, Rnaseh1, Rnf103, Rnf144b, Rnf170, Rnf180, Rnf39, Rnf40, Rnf43, Rnmt,
Rpa1, Rpl6, Rprm, Rps6ka3, Rps6ka5, Rps6ka6, Rps6kb1, Rsf1, Rsl1d1, Rsrc1, Rsu1, Rtl9, Rufy2, Runx1, Runx3, Rxra, Rybp, Samd12, Satb2, Saxo2, Sbds, Scaf11, Scin, Scml4, Scnm1,
Scoc, Scrn1, Scube3, Sdc1, Sec62, Sec63, Sel1l2, Sema3e, Sema4f, Sema5a, Septin10, Septin11, Septin4, Septin6, Septin8, Serpinb2, Serpinb5, Sertm1, Setd7, Setdb2, Sgk3, Sgms1, Sgsm2, Sgtb, Sh2d4b,
Sh2d5, Sh3bgrl, Sh3kbp1, Sh3pxd2a, Shc4, Shisa2, Shisa7, Shox2, Shroom2, Shroom4, Siae, Sin3a, Sirt2, Skap2, Slamf1, Slc11a2, Slc12a1, Slc13a3, Slc16a12, Slc17a7, Slc17a9, Rfc1, Slc1a2, Slc20a1, Slc20a2,
Slc25a17, Slc25a19, Slc25a23, Slc2a12, Slc2a13, Slc2a9, Slc30a8, Slc35f1, Slc36a1, Slc38a2, Slc39a11, Slc39a9, Slc44a1, Slc46a1, Slc48a1, Slc4a10, Slc5a3, Slc6a12, Slc6a15, Slc7a14, Slc7a6, Slc8a1, Slc9a2, Slc9a6, Slco3a1,
Sltm, Smarcc1, SMIM21, Snrk, Sntb2, Snw1, Snx1, Snx21, Socs4, Sorbs1, Sort1, Sos1, Sox9, Sp3, Sp7, Spag16, Spag7, Spag9, Spata18, Spcs3, Spin4, Sprr3, Spry3, Sptbn1, Sptlc2,
Sqstm1, Srd5a2, Srf, Srgap2, Srsf10, Srsf2, Srsf6, Srsf7, Ssr3, Ssx2ip, St6galnac3, St8sia2, St8sia3, Stam, Stat6, Stimate, Stk24, Stk39, Stx3, Stxbp5l, Sult1b1, Suox, Supt7l, Susd2, Susd4,
Svip, Sycp3, Synpo2, Sypl2, Sys1, Syt11, Sytl2, Tacr1, Taf5l, Taf9, Tanc2, Taok1, Tbc1d15, Tbx18, Tbx5, Tceanc, Tcf4, TCP10L2, Tcp11l2, Tead2, Tenm1, Tent5c, Tesk2, Tet3, Tex2,
Tfe3, Tfpi2, Tfr2, Tgfbr1, Tgfbr3, Thap2, Thbs3, Thpo, Thrb, Thumpd2, Thumpd3, Tial1, Tjp2, Tlcd5, Tll2, TLX1NB, Tmc5, Tmcc1, Tmcc3, Tmed10, Tmem125, Tmem127, Tmem135, Tmem164, Tmem170b,
Tmem184a, Tmem234, Tmem242, Tmem263, Tmem35a, Tmem38b, Tmem47, Tmem80, Tmem81, Tmprss11f, Tmprss15, Tmprss2, TMSB15B, Tnfaip6, Tnfrsf19, Tnfsf15, Tnik, Tnks, Tnni1, Tnpo1, Tnrc6a, Tor1aip2, TPD52L3, Tpk1, Traf3,
Traf7, Tram2, Trim33, Trim44, Trim58, Trim62, Trim67, Trip10, Trip11, TRL-AAG2-3, Trmt1, Trmt9b, Trpm3, Trps1, Tsc1, Tshz2, Tspan12, Tspan2, Tspan33, Tspan9, Tspyl5, Ttc14, Ttc19, TTC31, Ttn,
Txk, U2surp, Uaca, Ubash3b, Ube2d2a, Ube2d4, Ube2j1, Ube2k, Ube2l3, Ube2q2, Ube2ql1, Ube3b, Ube3c, Ubtd2, Ubxn2b, Ubxn4, Uhmk1, Unc119, Unc13c, Unc80, Unkl, Uqcrb, Usf3, Usp15, Usp36,
Usp37, Usp38, Usp4, Usp48, Utrn, Vamp7, Vangl1, Vapb, Vcp, Vezf1, Vgll3, Vkorc1, Vps37b, Vps4b, Vps50, Vsnl1, Vsx2, Wasf3, Wdr26, Wdr33, Wdr36, Wipf1, Wt1, Xbp1, Xpnpep3,
Xrra1, Xylt1, Yaf2, Yes1, Ykt6, Zbtb1, Zbtb21, Zbtb34, Zbtb38, Zbtb4, Zbtb43, Zbtb44, Zbtb9, Zc3h13, Zcchc2, Zdbf2, Zdhhc17, Zdhhc20, Zdhhc21, Zeb2, Zfp24, Zfp322a, Zfp365, Zfp367, Zfp37,
Zfp382, Zfp512b, Zfp513, Zfp526, Zfp609, Zfp641, Zfp652, Zfyve19, Zic1, Zic3, Zic5, Zmat1, Zmat3, Zmiz1, Zmym4, ZNF135, ZNF264, ZNF275, ZNF292, ZNF35, ZNF446, ZNF781, Znfx1, Zpld1, Zranb1,
Zswim6, Zyg11b, Zzz3
